microRNA set: SLC22A8
Species: Homo sapiens
Database: miEAA, NPInter mature

microRNAs (4):
- hsa-miR-4306
- hsa-miR-4644
- hsa-miR-665
- hsa-miR-185-3p
